Organism: Mus musculus
Source: miEAA, GO Annotations indirect mature

microRNAs (2):
mmu-miR-15a-5p, mmu-miR-297a-5p

microRNA set: regulation of vascular endothelial cell proliferation (GO:1905562)
